Disease: nephrotic syndrome type 21
Species: Xenopus laevis
Database: Alliance of Genome Resources disease annotations
Description: A familial nephrotic syndrome characterized by onset of rapidly, progressive kidney dysfunction in the first year of life, proteinuria, and diffuse mesangial sclerosis that has material basis in homozygous or compound heterozygous mutation in the AVIL gene on chromosome 12q14.1.
Identifier: DOID:0112267
Synonyms: AVIL-RELATED CONDITION; NPHS21
Parent terms: is a autosomal recessive disease; is a familial nephrotic syndrome
Evidence codes: IEA electronic annotation

Associated genes (2):
- avil.L (advillin L homeolog): implicated via orthology, IEA based on AVIL (Hsa)
- avil.S (advillin S homeolog): implicated via orthology, IEA based on AVIL (Hsa)
